Organism: Mus musculus
Source: miEAA, GO Annotations indirect mature

microRNAs (68):
mmu-let-7b-5p mmu-miR-1187 mmu-miR-1198-5p mmu-miR-122-5p mmu-miR-125b-5p mmu-miR-129-5p mmu-miR-136-5p mmu-miR-138-5p mmu-miR-140-3p mmu-miR-140-5p mmu-miR-141-3p mmu-miR-146a-5p mmu-miR-146b-5p mmu-miR-155-5p mmu-miR-15a-5p mmu-miR-16-5p mmu-miR-17-5p mmu-miR-183-5p mmu-miR-18a-5p mmu-miR-18b-5p mmu-miR-192-5p mmu-miR-1932 mmu-miR-1970 mmu-miR-19b-3p mmu-miR-1a-3p
mmu-miR-200a-3p mmu-miR-200b-3p mmu-miR-200c-3p mmu-miR-215-5p mmu-miR-23b-3p mmu-miR-23b-5p mmu-miR-24-3p mmu-miR-26a-5p mmu-miR-27a-3p mmu-miR-27b-3p mmu-miR-291a-3p mmu-miR-294-5p mmu-miR-295-5p mmu-miR-297a-5p mmu-miR-297b-5p mmu-miR-297c-5p mmu-miR-301b-3p mmu-miR-324-3p mmu-miR-329-3p mmu-miR-338-5p mmu-miR-362-3p mmu-miR-429-3p mmu-miR-450a-5p mmu-miR-451a mmu-miR-466a-5p
mmu-miR-466d-5p mmu-miR-466e-5p mmu-miR-466f-3p mmu-miR-466i-5p mmu-miR-466k mmu-miR-466l-5p mmu-miR-466p-5p mmu-miR-466q mmu-miR-467f mmu-miR-497b mmu-miR-511-3p mmu-miR-599 mmu-miR-666-5p mmu-miR-669c-3p mmu-miR-669d-5p mmu-miR-709 mmu-miR-7a-5p mmu-miR-7b-5p

microRNA set: R-SMAD binding (GO:0070412)
